Phenotype: short soft palate
Species: Mus musculus
Database: Mouse Genome Informatics, Mammalian Phenotype annotations of single-gene genotypes
Description: reduced length of the musculomembranous fold that partly separates the mouth and pharynx, located behind the hard palate in the adult
Identifier: MP:0030291
Synonyms: decreased soft palate length; reduced soft palate length; short palatine velum; short velum; short velum palatinum; shortened soft palate
Parent terms: is a abnormal soft palate morphology

Genes whose perturbation gives this phenotype (2):
- Hoxa3 (homeobox A3): Hoxa3<tm1Mrc>/Hoxa3<tm1Mrc> PMID:20498049
- Tshz1 (teashirt zinc finger family member 1): Tshz1<tm1Core>/Tshz1<tm1Core> PMID:17586487
